Organism: Danio rerio
Source: FishEnrichr library GO Biological Process GeneRIF Predicted zscore
Set type: genes predicted for the term from their co-expression with genes already linked to it

Genes (69):
- abcc6a (ATP binding cassette subfamily C member 6a)
- ajuba (ajuba LIM protein)
- ak2 (adenylate kinase 2)
- apoa4b.1 (apolipoprotein A4 b, tandem duplicate 1)
- arf1 (ARF GTPase 1)
- asah2 (N-acylsphingosine amidohydrolase 2)
- bmp2a (bone morphogenetic protein 2a)
- bmp3 (bone morphogenetic protein 3)
- cd2ap (CD2 associated protein)
- cd36 (CD36 molecule (CD36 blood group))
- col10a1a (collagen, type X, alpha 1a)
- crabp2a (cellular retinoic acid binding protein 2, a)
- creb3l2 (cAMP responsive element binding protein 3 like 2)
- csad (cysteine sulfinic acid decarboxylase)
- cyp3a65 (cytochrome P450, family 3, subfamily A, polypeptide 65)
- dusp6 (dual specificity phosphatase 6)
- eaf2 (ELL associated factor 2)
- egf (epidermal growth factor)
- enpp1 (ectonucleotide pyrophosphatase/phosphodiesterase 1)
- fabp1b.1 (fatty acid binding protein 1b, tandem duplicate 1)
- fabp2 (fatty acid binding protein 2, intestinal)
- foxa3 (forkhead box A3)
- fzd2 (frizzled class receptor 2)
- fzd8a (frizzled class receptor 8a)
- grna (granulin a)
- gspt1l (G1 to S phase transition 1, like)
- havcr1 (hepatitis A virus cellular receptor 1)
- ifi30a (IFI30 lysosomal thiol reductase a)
- ifitm5 (interferon induced transmembrane protein 5)
- igfbp3 (insulin like growth factor binding protein 3)
- ihha (Indian hedgehog signaling molecule a)
- ihhb (Indian hedgehog signaling molecule b)
- inppl1a (inositol polyphosphate phosphatase like 1a)
- krt8 (keratin 8)
- lyn (LYN proto-oncogene, Src family tyrosine kinase)
- mafba (MAF bZIP transcription factor Ba)
- mcamb (melanoma cell adhesion molecule b)
- mmp14b (matrix metallopeptidase 14b (membrane-inserted))
- mpeg1.1 (macrophage expressed 1, tandem duplicate 1)
- mthfd1b (methylenetetrahydrofolate dehydrogenase (NADP+ dependent) 1b)
- mttp (microsomal triglyceride transfer protein)
- myo1b (myosin IB)
- myo1cb (myosin Ic, paralog b)
- net1 (neuroepithelial cell transforming 1)
- nherf1a (NHERF family PDZ scaffold protein 1a)
- p2rx4a (purinergic receptor P2X, ligand-gated ion channel, 4a)
- pitpnaa (phosphatidylinositol transfer protein, alpha a)
- pllp (plasmolipin)
- plod1a (procollagen-lysine, 2-oxoglutarate 5-dioxygenase 1a)
- prp
- ptbp1a (polypyrimidine tract binding protein 1a)
- ptpn6 (protein tyrosine phosphatase non-receptor type 6)
- rasl11b (RAS-like, family 11, member B)
- rgs2 (regulator of G protein signaling 2)
- ror2 (receptor tyrosine kinase-like orphan receptor 2)
- sdc2 (syndecan 2)
- sema3d (sema domain, immunoglobulin domain (Ig), short basic domain, secreted, (semaphorin) 3D)
- shha (sonic hedgehog signaling molecule a)
- shhb (sonic hedgehog signaling molecule b)
- slc16a1b (solute carrier family 16 member 1b)
- slc7a7 (solute carrier family 7 member 7)
- snx5 (sorting nexin 5)
- sparc (secreted protein, acidic, cysteine-rich (osteonectin))
- tbxta (T-box transcription factor Ta)
- tm4sf4 (transmembrane 4 L six family member 4)
- tm4sf5 (transmembrane 4 L six family member 5)
- ush1c (Usher syndrome 1C)
- yap1 (Yes1 associated transcriptional regulator)
- ybx1 (Y box binding protein 1)

Gene list: phosphate ion homeostasis (GO:0055062)
